Organism: Homo sapiens
Source: DGIdb

Targets (8):
- MEN1 (menin 1): DTC
- CYP2D6 (cytochrome P450 family 2 subfamily D member 6 (gene/pseudogene)): DTC
- TP53 (tumor protein p53): DTC
- GABRD (gamma-aminobutyric acid type A receptor subunit delta): agonist; GuideToPharmacology
- CYP3A4 (cytochrome P450 family 3 subfamily A member 4): DTC
- KMT2A (lysine methyltransferase 2A): DTC
- CREBBP (CREB binding lysine acetyltransferase): DTC
- CYP1A2 (cytochrome P450 family 1 subfamily A member 2): DTC

Compound: TRACAZOLATE
